Gene set: upper rhombic lip
Species: Danio rerio
Database: FishEnrichr library Anatomy GeneRIF Predicted zscore
Set type: genes predicted for the term from their co-expression with genes already linked to it

Genes (40):
alcamb, amotl2a, angptl2b, cemip2, dld, enc3, epha4a, ephb4a, fbl, fgfr1a, fn1a, foxa2, frem1b, fzd2, gli2a, gli2b, gpc4, greb1, hoxd4a, lama1, lama5, lamb1a, mdka, mmp15b, myh10,
notch3, plxnb2a.1, ptch2, rock2a, sae1, sec31a, smarca4a, smo, tbx2b, tfap2a, vangl2, wls, wnt5b, yap1, zeb1b
